# phosphoserine residue binding

Organism: Homo sapiens
Source: Gene Ontology annotations
Aspect: molecular function
Evidence codes: IBA biological aspect of ancestor; IDA direct assay; IEA electronic annotation; IPI physical interaction; ISS sequence or structural similarity

Binding to a phosphorylated serine residue within a protein.

Genes annotated directly (6):
- SFN (stratifin): enables, IDA PMID:37797010
- NEDD4 (NEDD4 E3 ubiquitin protein ligase): enables, ISS; IEA
- PIN1 (peptidylprolyl cis/trans isomerase, NIMA-interacting 1): enables, IDA PMID:10037602; IDA (has input CTNNB1) PMID:11533658
- YWHAB (tyrosine 3-monooxygenase/tryptophan 5-monooxygenase activation protein beta): enables, IPI with HDAC4 PMID:10869435
- YWHAZ (tyrosine 3-monooxygenase/tryptophan 5-monooxygenase activation protein zeta): enables, IDA (has input TFEB; part of negative regulation of protein localization to nucleus) PMID:35662396
- YWHAE (tyrosine 3-monooxygenase/tryptophan 5-monooxygenase activation protein epsilon): enables, IPI with HDAC4 PMID:10869435; IBA

Further genes annotated to more specific terms (4):
LEO1, PCIF1, SCAF4, SCAF8

Identifier: GO:0050815
Parent terms: is a protein phosphorylated amino acid binding
Child terms with annotated genes: RNA polymerase II C-terminal domain phosphoserine binding (4)
